Factor: mrg-1 (Mortality factor related protein 1)
Organism: Caenorhabditis elegans
Source: ChIP-Atlas target genes
Method: ChIP-seq peaks within 1 kb of the transcription start site, averaged over public experiments; at most 1,000 genes are listed

Genes ranked by mean peak score (1000):
C26H9A.3, Y80D4G.2, Y51B9A.5, trf-2, Y62E10A.3, Y57G11C.8, clec-9, Y62H9A.7, sre-47, K08D8.6, K08D8.1, fbxa-75, Y8A9A.2, F29A7.6, F29A7.3, clc-23, arrd-24, F39E9.14, C55C3.8, tag-281, tag-280, Y23H5B.3, clec-223, frm-5.2, F53E10.6,
thum-1, Y94H6A.3, sti-1, srbc-58, F58F12.1, Y48A6B.3, fipr-17, exos-1, tomm-20, mrpl-58, ZK1053.2, cus-2, srh-246, Y17G7B.12, elk-2, dnc-3, phf-10, wrb-1, F56D5.6, C49A9.10, rbm-28, Y105C5A.1272, Y105C5A.1268, W02H5.2, W02H5.19,
W02H5.11, Y50D4A.4, fbxa-221, B0250.5, isy-1, Y57G11C.33, pole-4, nsun-5, metl-2, anoh-2, cyn-10, nssp-65, C24D10.6, C24D10.4, vps-2, tiar-2, pro-3, Y39B6A.13, mys-1, rpn-11, srr-10, clic-1, pqn-70, romo-1, smu-2,
Y49F6B.8, cox-5A, W05H12.4, C01A2.1, F53F8.6, F53F8.5, abhd-11.2, nsph-1.2, mrpl-28, zfp-2, H35B03.2, T05B11.7, C45G9.2, C45G9.11, tmed-10, sec-12, C03H5.5, C03H5.3, smr-1, T13G4.4, mtm-9, tads-1, mrps-28, unc-45, F37F2.2,
npp-13, ciao-1, mecr-1, metl-17, tra-3, dld-1, nspg-9, ZK795.3, ZK795.2, snb-7, W04B5.5, W04B5.3, C53C11.4, ndua-5, cmtr-1, etr-1, ttb-1, nhr-142, F44E7.9, pafo-1, C35B1.2, rpl-14, pbs-4, mrps-31, spe-48,
spgt-1, Y43F8C.9, Y48C3A.20, ttc-7, ddp-1, W04C9.6, W04C9.2, mnat-1, F53G2.12, did-2, etfb-1, F07E5.5, ife-3, B0348.10, mrt-2, F26F2.7, Y17G7B.18, miga-1, K01D12.7, K01D12.20, cic-1, rps-5, ZC250.2, strm-1, npp-22,
zfr-1, haf-4, rrp-1, mam-2, C11D2.4, pigk-1, ints-5, arp-1, thoc-7, rpl-29, B0513.4, iffb-1, fbxa-66, C11D2.7, nlp-4, F10E7.5, let-858, rnp-2, K08D10.13, rom-4, efr-3, rpb-12, aly-2, dph-2, C09G5.7,
tbcb-1, F53F4.4, Y45G12C.16, C13B7.6, penr-1, F10E7.6, nssp-7, yif-1, exos-3, ndub-10, D1069.3, snr-6, Y49E10.16, hrpa-1, F42A6.6, E01B7.2, set-4, ppfr-2, cacn-1, rmif-2, Y104H12D.2, cup-5, pas-6, CD4.11, dnj-25,
cox-7C, F26E4.4, denn-4, pie-1, cpsf-1, cup-14, ndub-8, thoc-5, mrpl-20, Y43F8C.7, trap-3, sec-61.B, ssup-72, sws-1, mrps-35, elb-1, Y41C4A.9, Y41C4A.11, pbs-1, plp-1, F45E4.6, lrpr-1, pash-1, rbd-1, T23F6.3,
eif-2Bdelta, Y55F3BR.1, K08D12.3, F26E4.5, npp-19, srd-72, srd-71, ife-2, nhr-47, dnj-19, vps-20, eif-4A3, acr-11, ccdc-12, Y69A2AR.18, tipn-1, warf-1, eif-2A, Y87G2A.18, Y87G2A.1, set-14, lep-2, sel-9, W02D7.6, cwc-15,
T10C6.6, ubxn-2, trpp-10, Y71G12A.4, rpl-8, calf-1, pde-12, cyl-1, C52E4.7, eri-5, R04A9.3, bub-3, Y54G9A.7, dnj-9, Y65B4A.2, sop-3, Y65B4A.8, Y46E12BL.2, rcat-1, sco-1, C01F1.6, eif-3.G, aipl-1, atg-18, nbet-1,
Y59E9AL.36, F52C12.6, F52C12.2, pph-5, Y39B6A.3, evl-20, nuo-2, rpl-41.2, gnrr-1, atm-1, K08F9.4, K08F9.1, F56C11.3, frg-1, ZK1010.2, pdhb-1, dyf-3, gldi-8, rpt-3, ubq-2, K08F11.1, rpi-2, chin-1, pnpt-1, cope-1,
gcn-2, Y81G3A.1, mec-6, T26G10.1, srpa-68, srh-16, spin-4, rsp-3, ttc-37, rsr-2, pqn-87, aakb-2, Y47D3A.14, npp-23, pph-4.1, Y75B8A.31, lsy-13, gtsf-1, W02D3.4, W02D3.13, hrpu-2, fce-2, F48F5.8, exos-2, rtfo-1,
K09G1.1, dxbp-1, Y52B11A.10, F41E6.12, rps-23, dpm-3, haf-3, F57A10.2, fau-1, rpl-39, ufc-1, smu-1, pqn-27, snpn-1, C02B10.4, skp-1, Y71H2AM.3, rsl-24D1, rpl-28, mrpl-49, vha-16, asb-2, intk-1, eelo-2, marb-1,
F35G2.3, nol-16, fitm-2, Y48A6C.4, ostd-1, Y73B6BL.22, Y71F9B.1, mpdu-1, F38E1.6, taf-6.2, Y37E11AL.3, dis-3, tufm-1, cyb-3, T06E6.1, ldp-1, Y50D4A.5, Y50D4A.1, rpl-6, Y50D4C.5, mog-2, H20J04.6, C09G9.1, daf-10, lem-4,
Y55F3BR.11, ccnk-1, R11H6.5, W09G10.9, sup-35, T07F10.3, cdt-2, T01C3.2, par-5, M117.3, mrpl-55, vps-39, phf-14, csn-1, Y67D2.5, Y67D2.2, cdc-48.1, W09C3.4, Y53C12A.3, usp-3, rps-6, jtr-1, ints-3, Y92H12A.5, smg-8,
rpl-21, C14B9.10, sucg-1, ric-19, pmlr-1, C32E8.4, cash-1, ucr-2.1, nmat-1, rps-27, picd-1, Y57A10A.13, arf-5, nsun-1, wwp-1, Y39A3CL.4, Y39A3CL.3, pak-2, C45B11.9, C45B11.8, icd-2, snb-1, tbc-3, dnc-2, clpp-1,
F22E5.9, vps-60, F41E6.15, sas-4, F10E9.11, R11H6.4, clh-5, T24H10.1, nprt-1, set-26, tsr-2, rfc-2, T01C3.3, mrpl-36, K11H3.2, acl-6, F08F3.8, dbd-14, C03D6.1, hpo-29, adk-1, Y53C12A.10, nspg-1, C46F11.4, rpb-11,
W01G7.4, syf-3, cdc-37, W08F4.3, mppb-1, fem-3, coh-1, vps-4, rps-8, emb-4, rcq-5, his-69, syx-18, rpl-41.1, F28C1.1, C54D10.10, rnp-1, pola-1, dpy-30, Y32B12B.2, rps-28, Y41D4B.4, snx-13, snr-1, rbg-2,
T22C1.12, sut-1, eri-3, gpap-1, scpr-1, rike-1, slc-30A9, spas-1, rbx-1, ZK287.7, tag-72, C25A1.1, C34D4.4, rpoa-1, npp-20, memb-2, M03E7.2, mec-17, T09F5.20, F39G3.3, dpm-1, Y53G8AR.8, Y53G8AR.6, arv-1, R05H5.4,
gtnt-28, fipp-1, gmpr-1, rps-4, Y43B11AR.3, gly-5, T24H10.5, rde-8, ZC477.3, col-71, Y49F6B.2, F54D10.5, F54D10.4, eelo-1, spe-45, gss-1, chch-3, pfd-5, exos-9, rbm-7, T15B7.15, ccm-3, zipt-7.2, mdt-22, F25H8.2,
trmt-10A, tofu-5, nuo-6, str-52, srbc-20, mppa-1, Y71G12B.10, wdr-46, swsn-3, rpl-38, F22E5.21, car-1, sgt-1, btbd-10, Y47D3A.1, lbp-4, cdc-73, R05F9.9, C26F1.3, trm-2A, wbp-4, vha-9, F56G4.6, D2005.4, D2005.3,
rpb-3, pas-4, tost-1, arx-6, pqn-80, zfyv-19, grl-10, mog-4, taf-13, efl-1, coa-5, epc-1, Y111B2A.12, T10E9.14, eas-1, K07B1.7, ztf-3, idpp-2, inx-7, gtf-2F1, wht-3, har-1, F56A8.3, fan-1, ZK1236.5,
sas-5, piit-1, aatf-1, snfc-5, rnp-4, glr-6, R07E5.17, taf-7.2, mai-2, suds-3, rmh-2, nol-6, Y57A10A.14, mrps-9, utp-20, csn-5, Y42H9AR.1, emr-1, mdh-2, F20H11.4, rpl-15, Y54G2A.18, K11H12.8, K11H12.1, glp-4,
lelo-2, rbc-2, ndua-8, Y54F10AM.15, pas-2, D1054.3, D1054.1, F54D8.6, R11D1.13, lsm-5, prps-1, ave-1, Y82E9BR.19, M01G5.1, spcs-3, K12H4.5, K12H4.3, ess-2, F42H10.2, aps-2, fbxa-95, fbxa-94, Y116A8C.43, vps-22, fum-1,
H14A12.3, C27F2.9, mif-3, fubl-1, F13G3.10, rab-1, C39F7.5, pen-2, T28D6.6, zip-4, rpt-5, rad-8, nol-58, mrps-5, rps-20, ekl-4, rbmx-2, C30B5.2, Y39B6A.43, hrpf-2, bli-6, bcl-7, rpt-2, aps-1, Y92H12BR.3,
Y92H12BR.2, cest-5.1, C01B10.9, try-5, mafr-1, ash-2, nlp-12, C35D10.1, usp-39, mog-3, pbs-5, lpd-2, let-611, cebp-2, H14E04.2, cogc-4, Y51H7C.7, Y51H7C.41, M142.5, C36B1.14, isw-1, irld-8, ndua-7, ego-2, Y53H1C.3,
phm-2, F26G1.1, R04F11.5, R04F11.2, T26C5.3, cdt-1, ned-8, hpo-35, tkt-1, Y105C5A.10, glod-4, mcm-10, rpoa-12, C27C12.4, C27C12.1, rnh-2, mdt-1.2, bre-4, Y73E7A.1, nosr-1, snr-2, W08E3.4, Y53F4B.7, T22F3.2, rbm-12,
Y106G6D.5, copb-2, rack-1, pvf-1, ddx-17, bath-44, aip-1, Y39A3CL.7, vha-12, mdf-2, nduv-3, daf-18, garr-1, F59C6.12, arch-1, B0511.6, ndc-80, col-2, smc-3, mib-1, gly-9, let-526, fbxa-145, F48C1.6, F48C1.5,
tric-1B.2, T05A12.4, T05A12.3, set-3, athp-1, C15C6.3, rps-27A, C15C8.7, C15C8.5, mspn-1, gcn-1, ZC506.1, W03F8.4, wdr-60, cct-8, Y55F3AR.2, C27F2.7, C27F2.10, C39F7.1, Y94H6A.5, T14B4.3, tftc-1, ppgn-1, T13H5.8, rpl-10a,
pig-1, Y71F9AL.9, rpt-1, M176.4, dcap-1, Y51H7C.8, M70.5, dlst-1, rde-2, pfd-6, rpl-11.1, rpia-1, B0280.9, spe-29, pdi-6, grld-1, cox-6C, ztf-23, pign-1, tag-65, sna-1, pri-1, ccz-1, acs-11, F58A4.6,
zyg-8, arx-3, ola-1, sec-23, rrsr-1, dcs-1, tcab-1, apg-1, thoc-1, lig-1, C29A12.1, rpl-22, ify-1, rpn-12, rpl-7, rad-23, praf-3, nap-1, F33A8.4, luc-7L3, sftb-6, spg-7, slc-25A46, Y40B1B.7, mig-5,
cct-1, rpl-37.1, ntl-11, let-391, ilkp-1, rpl-35, spcs-2, mrg-1, hda-11, xpo-7, idh-1, lig-4, akap-17A, clk-2, C07H6.2, usp28, F54C4.4, lsm-4, ada-2, age-1, W09C3.3, rpl-34, ppm-1.H, hpo-8, M04F3.5,
rbm-39, atg-3, mau-2, T02H6.11, eef-1A.2, F02C12.3, slc-30A5, Y105E8A.2, dnsn-1, C24H12.4, rbx-2, rab-18, ncbp-1, kbp-4, Y106G6E.8, C33A12.3, E01G4.3, F01G10.10, sumv-2, Y61A9LA.10, F54D11.4, R02F2.1, wdr-5.3, mre-11, snt-2,
rps-29, cpsf-2, hex-3, Y69A2AR.16, tmie-1, C31E10.6, C31E10.5, aex-5, enu-3.1, smrd-1, spe-6, Y66D12A.21, prmt-9, nduf-9, Y53G8AL.4, szy-4, F32B4.5, unc-59, W09C5.1, Y67H2A.2, rpl-17, plc-4, aps-3, Y48G8AL.7, R05G6.4,
C18D11.3, T24A6.17, F40C5.2, D2096.7, Y105E8A.14, srp-7, aco-2, tif-1A, F07H5.13, Y20F4.4, tbck-1, fbxc-54, fbxb-88, F23F1.5, sqd-1, R04F11.3, rpl-9, lpd-7, syp-2, cox-16, C24G6.8, rpl-19, cct-5, atf-7, F25F2.1,
hsp-60, Y22D7AL.10, ric-8, Y77E11A.7, sld-2, mcrs-1, atp-1, smgl-2, trpp-11, F09G2.2, vig-1, srpa-72, pfd-3, F08D12.12, skr-1, dnj-20, ZK1307.8, ppfr-4, snr-3, rsp-5, gld-3, T07F8.4, F10E7.11, crn-7, F54H12.5,
F09G8.7, micu-1, Y47G6A.14, mrps-25, Y55F3AM.13, zip-11, istr-1, npl-4.1, mesp-1, acdh-13, F59E12.6, F59E12.15, rsy-1, fust-1, dnj-23, Y53H1A.2, F22E5.8, inpp-4B, emc-1, chs-1, T25G3.1, mrpl-40, wapl-1, htz-1, mrpl-2,
chk-1, ceh-44, ttr-39, npp-8, F10E7.2, W02D7.5, Y37E11AM.2, mrps-18.C, hcp-3, Y38E10A.24, F01F1.3, F01F1.15, F01F1.11, M176.16, rab-19, Y62E10A.23, Y62E10A.20, tac-1, smg-9, cpf-2, ufd-3, prx-19, attf-2, pck-2, cyn-7,
bath-36, Y75B12B.3, wbp-11, rpt-4, nfyc-1, dbt-1, pqn-41, C47G2.4, B0524.6, uso-1, cox-10, Y38E10A.33, zen-4, abhd-12, vha-8, hrpr-1, C17H12.2, F13B12.1, sdhb-1, nyn-2, cyn-15, cup-15, prp-18, mccc-1, scpl-4
